Compound: Linsidomine
Species: Homo sapiens
Database: DSigDB
Evidence: PubChem bioassay activity

Targets (2):
- EHMT2 (euchromatic histone lysine methyltransferase 2): Potency 8.9125 uM
- RGS4 (regulator of G protein signaling 4): Potency 18.8876 uM
